# Lymphomatoid Granulomatosis

Organism: Homo sapiens
Source: Harmonizome dataset DisGeNET Gene-Disease Associations
Set type: disease
Association: gene-disease associations curated from genetic association studies
Measurement: genetic association by data aggregation from genome-wide association and other genetic association studies

Genes (9):
B3GAT1, CD3E, CRYGD, FCGR3A, FCGR3B, ITK, NCAM1, NOCT, PECAM1

Link: https://www.disgenet.org/browser/0/1/0/C0024307
